# intracellular aspartate homeostasis

Organism: Homo sapiens
Source: Gene Ontology annotations
Aspect: biological process
Evidence codes: IEA electronic annotation

A homeostatic process involved in the maintenance of a steady state level of aspartate within a cell.

Genes annotated directly (1):
- ACACB (acetyl-CoA carboxylase beta): involved in, IEA

Identifier: GO:0090459
Synonyms: aspartate homeostasis; cellular aspartate homeostasis
Parent terms: is a intracellular amino acid homeostasis
